isopentenyl diphosphate biosynthetic process, mevalonate pathway
Homo sapiens, Gene Ontology annotations

The chemical reactions and pathways resulting in the formation of isopentenyl diphosphate, via the intermediate mevalonate. This pathway converts acetate, in the form of acetyl-CoA, to isopentenyl diphosphate (IPP), the fundamental unit in isoprenoid biosynthesis, through a series of mevalonate intermediates.

Identifier: GO:0019287
Synonyms: Ac-MVA pathway; acetate-mevalonate pathway; isopentenyl diphosphate anabolism, mevalonate pathway; isopentenyl diphosphate biosynthetic process via mevalonate; isopentenyl diphosphate formation, mevalonate pathway; isopentenyl diphosphate synthesis, mevalonate pathway
Parent terms: is a acetyl-CoA metabolic process; is a isopentenyl diphosphate biosynthetic process
Aspect: biological process
Evidence codes: IBA biological aspect of ancestor; IEA electronic annotation

Genes annotated directly (5):
- HMGCR (3-hydroxy-3-methylglutaryl-CoA reductase): involved in, IEA
- HMGCS1 (3-hydroxy-3-methylglutaryl-CoA synthase 1): involved in, IEA
- MVD (mevalonate diphosphate decarboxylase): involved in, IEA; IBA
- MVK (mevalonate kinase): involved in, IBA; IEA
- PMVK (phosphomevalonate kinase): involved in, IBA; IEA
